# UFM1 activating enzyme activity

Organism: Rattus norvegicus
Source: Gene Ontology annotations
Aspect: molecular function
Evidence codes: IBA biological aspect of ancestor; IEA electronic annotation; ISO sequence orthology; ISS sequence or structural similarity

Catalysis of the activation of the small ubiquitin-related modifier UFM1, through the formation of an ATP-dependent high-energy thiolester bond.

Genes annotated directly (1):
- Uba5 (ubiquitin-like modifier activating enzyme 5): enables, ISS; IBA; IEA; ISO

Identifier: GO:0071566
Parent terms: is a ubiquitin-like modifier activating enzyme activity
